Organism: Homo sapiens
Source: miEAA, miRPathDB WikiPathways mature

microRNAs (72):
hsa-let-7c-5p, hsa-miR-100-5p, hsa-miR-101-3p, hsa-miR-106a-5p, hsa-miR-1251-5p, hsa-miR-125a-5p, hsa-miR-125b-5p, hsa-miR-126-3p, hsa-miR-1264, hsa-miR-133a-3p, hsa-miR-133b, hsa-miR-135a-3p, hsa-miR-139-5p, hsa-miR-140-5p, hsa-miR-141-3p, hsa-miR-143-3p, hsa-miR-144-3p, hsa-miR-148a-3p, hsa-miR-152-3p, hsa-miR-153-3p, hsa-miR-155-5p, hsa-miR-16-1-3p, hsa-miR-17-5p, hsa-miR-181a-5p, hsa-miR-181b-5p,
hsa-miR-182-5p, hsa-miR-184, hsa-miR-18a-5p, hsa-miR-193a-3p, hsa-miR-193b-3p, hsa-miR-200a-3p, hsa-miR-200b-3p, hsa-miR-200c-3p, hsa-miR-205-5p, hsa-miR-20a-5p, hsa-miR-21-5p, hsa-miR-218-5p, hsa-miR-223-3p, hsa-miR-224-5p, hsa-miR-23a-3p, hsa-miR-23b-3p, hsa-miR-26a-5p, hsa-miR-29a-3p, hsa-miR-29b-3p, hsa-miR-29c-3p, hsa-miR-29c-5p, hsa-miR-30c-5p, hsa-miR-3144-3p, hsa-miR-34a-3p, hsa-miR-34a-5p,
hsa-miR-34c-5p, hsa-miR-369-5p, hsa-miR-376c-3p, hsa-miR-3940-3p, hsa-miR-429, hsa-miR-4328, hsa-miR-449a, hsa-miR-4691-3p, hsa-miR-494-3p, hsa-miR-543, hsa-miR-572, hsa-miR-574-3p, hsa-miR-6512-5p, hsa-miR-6729-3p, hsa-miR-6731-3p, hsa-miR-6755-5p, hsa-miR-6757-5p, hsa-miR-6759-3p, hsa-miR-9-5p, hsa-miR-92a-3p, hsa-miR-93-5p, hsa-miR-96-5p

microRNA set: Hematopoietic Stem Cell Gene Regulation by GABP alpha/beta Complex
